Organism: Danio rerio
Source: Alliance of Genome Resources curated wild-type expression
Aspect: zebrafish anatomy

Genes expressed here (116):
- ephb4b (eph receptor B4b): (Segmentation:1-4 somites, RNA in situ); (Segmentation:5-9 somites, RNA in situ); 1 more
- nr2f5 (nuclear receptor subfamily 2, group F, member 5): (Segmentation:1-4 somites, RNA in situ) PMID:22836912
- six3a (SIX homeobox 3a): (Gastrula:Bud, RNA in situ) PMID:19341460; (Gastrula:Bud, RNA in situ) PMID:11291860; 2 more
- sox13 (SRY-box transcription factor 13): (Segmentation:10-13 somites, RNA in situ); (Segmentation:1-4 somites, RNA in situ); 1 more
- sox5 (SRY-box transcription factor 5): (Segmentation:1-4 somites, RNA in situ); (Segmentation:5-9 somites, RNA in situ); 1 more
- foxn4 (forkhead box N4): (Segmentation:1-4 somites, RNA in situ) PMID:15464224
- cxcr4b (C-X-C motif chemokine receptor 4b): (Segmentation:10-13 somites, RNA in situ); (Segmentation:1-4 somites, RNA in situ); 1 more
- fzd8a (frizzled class receptor 8a): (Segmentation:1-4 somites, RNA in situ) PMID:19258008
- sox2 (SRY-box transcription factor 2): (Gastrula:Bud, RNA in situ) PMID:31520602
- cxcr4a (C-X-C motif chemokine receptor 4a): (Gastrula:Bud, RNA in situ) PMID:11731248
- nkx2.4b (NK2 homeobox 4b): (Segmentation:1-4 somites, RNA in situ) PMID:17604726
- etv5b (ETS variant transcription factor 5b): (Segmentation:5-9 somites, RNA in situ); (Segmentation:10-13 somites, RNA in situ); 1 more
- rassf8b (Ras association domain family member 8b): (Segmentation:5-9 somites, RNA in situ); (Segmentation:10-13 somites, RNA in situ); 1 more
- rnd3a (Rho family GTPase 3a): (Segmentation:5-9 somites, RNA in situ); (Segmentation:1-4 somites, RNA in situ); 1 more
- slc25a12 (solute carrier family 25 member 12): (Segmentation:1-4 somites, RNA in situ); (Segmentation:5-9 somites, RNA in situ); 1 more
- boc (BOC cell adhesion associated, oncogene regulated): (Gastrula:Bud, RNA in situ) PMID:21115611
- axin2 (axin 2 (conductin, axil)): (Segmentation:1-4 somites, RNA in situ) PMID:16854974
- hs6st3b (heparan sulfate 6-O-sulfotransferase 3b): (Segmentation:1-4 somites, RNA in situ) PMID:17075883
- six3b (SIX homeobox 3b): (Segmentation:5-9 somites, RNA in situ); (Segmentation:5-9 somites, RNA in situ) PMID:15922293; 11 more
- pdgfbb (platelet derived growth factor subunit Bb): (Segmentation:5-9 somites, RNA in situ); (Segmentation:10-13 somites, RNA in situ); 1 more
- meis1b (Meis homeobox 1 b): (Segmentation:1-4 somites, RNA in situ) PMID:11684652
- il17rd (interleukin 17 receptor D): (Segmentation:1-4 somites, RNA in situ); (Segmentation:5-9 somites, RNA in situ); 1 more
- lft1 (lefty1): (Segmentation:1-4 somites, RNA in situ) PMID:9847237; (Segmentation:1-4 somites, RNA in situ) PMID:33197427; 3 more
- prkcba (protein kinase C, beta a): (Segmentation:1-4 somites, RNA in situ); (Segmentation:5-9 somites, RNA in situ); 1 more
- tshz3b (teashirt zinc finger homeobox 3b): (Segmentation:1-4 somites, RNA in situ) PMID:21714061
- cyp26a1 (cytochrome P450 family 26 subfamily A member 1): (Segmentation:1-4 somites, RNA in situ); (Segmentation:10-13 somites, RNA in situ); 2 more
- neurog1 (neurogenin 1): (Segmentation:1-4 somites, RNA in situ); (Segmentation:5-9 somites, RNA in situ); 1 more
- ephb3a (eph receptor B3a): (Segmentation:1-4 somites, RNA in situ); (Segmentation:5-9 somites, RNA in situ); 1 more
- rgmd (RGM domain family, member D): (Segmentation:5-9 somites, RNA in situ); (Segmentation:10-13 somites, RNA in situ); 1 more
- dla (deltaA): (Segmentation:5-9 somites, RNA in situ); (Segmentation:10-13 somites, RNA in situ); 1 more
- pax6a (paired box 6a): (Segmentation:1-4 somites, RNA in situ) PMID:16217788; (Segmentation:1-4 somites, RNA in situ) PMID:16504595; 1 more
- vax1 (ventral anterior homeobox 1): (Segmentation:10-13 somites, RNA in situ); (Segmentation:5-9 somites, RNA in situ); 2 more
- shha (sonic hedgehog signaling molecule a): (Segmentation:1-4 somites, RNA in situ) PMID:19528322
- hesx1 (HESX homeobox 1): (Gastrula:Bud, RNA in situ) PMID:19258008
- arxa (aristaless related homeobox a): (Gastrula:Bud, RNA in situ) PMID:9256348
- cdc25b (cell division cycle 25B): (Segmentation:1-4 somites, RNA in situ); (Segmentation:10-13 somites, RNA in situ); 1 more
- noto (notochord homeobox): (Gastrula:Bud, RNA in situ) PMID:17678854
- sfrp1a (secreted frizzled-related protein 1a): (Segmentation:1-4 somites, RNA in situ) PMID:16545988
- foxb1a (forkhead box B1a): (Gastrula:Bud, RNA in situ) PMID:9683740
- zic4 (zic family member 4): (Segmentation:10-13 somites, RNA in situ); (Segmentation:5-9 somites, RNA in situ); 1 more
- fgf3 (fibroblast growth factor 3): (Gastrula:Bud, RNA in situ) PMID:18234726; (Gastrula:Bud, RNA in situ) PMID:17656375; 1 more
- dbx1a (developing brain homeobox 1a): (Segmentation:1-4 somites, RNA in situ) PMID:7907015
- efnb3b (ephrin B3b): (Segmentation:5-9 somites, RNA in situ); (Segmentation:1-4 somites, RNA in situ); 1 more
- sb:cb592 (sb:cb592): (Segmentation:1-4 somites, RNA in situ); (Segmentation:10-13 somites, RNA in situ); 1 more
- tacc2 (transforming, acidic coiled-coil containing protein 2): (Segmentation:10-13 somites, RNA in situ); (Segmentation:1-4 somites, RNA in situ); 1 more
- vcana (versican a): (Segmentation:10-13 somites, RNA in situ); (Segmentation:5-9 somites, RNA in situ); 1 more
- sb:cb306 (sb:cb306): (Segmentation:1-4 somites, RNA in situ); (Segmentation:5-9 somites, RNA in situ); 1 more
- tbx2b (T-box transcription factor 2b): (Gastrula:Bud, RNA in situ) PMID:10664151
- ppp1r3ca (protein phosphatase 1, regulatory subunit 3Ca): (Segmentation:1-4 somites, RNA in situ) PMID:23922899
- dusp1 (dual specificity phosphatase 1): (Segmentation:1-4 somites, RNA in situ); (Segmentation:10-13 somites, RNA in situ); 1 more
- lhx2b (LIM homeobox 2b): (Segmentation:1-4 somites, RNA in situ) PMID:16226737
- zic3 (zic family member 3 heterotaxy 1 (odd-paired homolog, Drosophila)): (Segmentation:10-13 somites, RNA in situ); (Segmentation:5-9 somites, RNA in situ); 1 more
- si:dkey-239d21.1 (si:dkey-239d21.1): (Segmentation:1-4 somites, RNA in situ); (Segmentation:10-13 somites, RNA in situ); 1 more
- tiparp (TCDD-inducible poly(ADP-ribose) polymerase): (Segmentation:1-4 somites, RNA in situ); (Segmentation:10-13 somites, RNA in situ); 1 more
- tlr4bb (toll-like receptor 4b, duplicate b): (Segmentation:5-9 somites, RNA in situ); (Segmentation:1-4 somites, RNA in situ); 1 more
- her8a (hairy-related 8a): (Gastrula:Bud, RNA in situ) PMID:21541299; (Segmentation:1-4 somites, RNA in situ) PMID:21541299
- meis2a (Meis homeobox 2a): (Segmentation:1-4 somites, RNA in situ) PMID:11684652
- slc12a4 (solute carrier family 12 member 4): (Segmentation:1-4 somites, RNA in situ); (Segmentation:10-13 somites, RNA in situ); 1 more
- amotl2a (angiomotin like 2a): (Segmentation:10-13 somites, RNA in situ); (Segmentation:5-9 somites, RNA in situ); 1 more
- ndr2 (nodal-related 2): (Segmentation:1-4 somites, RNA in situ) PMID:19528322
- rarab (retinoic acid receptor, alpha b): (Segmentation:10-13 somites, RNA in situ); (Segmentation:1-4 somites, RNA in situ); 1 more
- rspo3 (R-spondin 3): (Segmentation:5-9 somites, RNA in situ); (Segmentation:10-13 somites, RNA in situ); 1 more
- otpb (orthopedia homeobox b): (Segmentation:1-4 somites, RNA in situ) PMID:17180684
- emx1 (empty spiracles homeobox 1): (Segmentation:1-4 somites, RNA in situ) PMID:23667256
- eomesa (eomesodermin homolog a): (Segmentation:1-4 somites, RNA in situ) PMID:11118891
- chrd (chordin): (Segmentation:1-4 somites, RNA in situ) PMID:9441687; (Segmentation:1-4 somites, RNA in situ) PMID:11291860
- csrnp1b (cysteine and serine rich nuclear protein 1b): (Segmentation:5-9 somites, RNA in situ); (Segmentation:10-13 somites, RNA in situ); 1 more
- gsc (goosecoid): (Segmentation:5-9 somites, RNA in situ); (Gastrula:Bud, RNA in situ) PMID:23972986; 2 more
- rgcc (regulator of cell cycle): (Segmentation:10-13 somites, RNA in situ); (Segmentation:5-9 somites, RNA in situ); 1 more
- zfp36l1a (ZFP36 like 1 zinc finger CCCH-type a): (Segmentation:10-13 somites, RNA in situ); (Segmentation:5-9 somites, RNA in situ); 1 more
- mpped2 (metallophosphoesterase domain containing 2b): (Segmentation:1-4 somites, RNA in situ); (Segmentation:10-13 somites, RNA in situ); 1 more
- lhx9 (LIM homeobox 9): (Segmentation:1-4 somites, RNA in situ) PMID:16226737
- fgfr1b (fibroblast growth factor receptor 1b): (Gastrula:Bud, RNA in situ) PMID:19733072
- her4.1 (hairy-related 4, tandem duplicate 1): (Segmentation:1-4 somites, RNA in situ) PMID:17085079
- pdgfaa (platelet-derived growth factor alpha polypeptide a): (Segmentation:5-9 somites, RNA in situ); (Segmentation:1-4 somites, RNA in situ); 1 more
- hes4 (hes family bHLH transcription factor 4): (Gastrula:Bud, RNA in situ) PMID:40452564; (Gastrula:Bud, RNA in situ) PMID:40228713
- csrp1a (cysteine and glycine rich protein 1a): (Segmentation:10-13 somites, RNA in situ); (Segmentation:1-4 somites, RNA in situ); 1 more
- ext1a (exostosin glycosyltransferase 1a): (Segmentation:1-4 somites, RNA in situ) PMID:15614771
- lin28ab (lin-28 RNA binding posttranscriptional regulator Ab): (Segmentation:1-4 somites, RNA in situ); (Segmentation:5-9 somites, RNA in situ); 1 more
- fgf8a (fibroblast growth factor 8a): (Segmentation:1-4 somites, RNA in situ) PMID:9609821; (Segmentation:1-4 somites, RNA in situ) PMID:17239227; 2 more
- ackr3b (atypical chemokine receptor 3b): (Segmentation:5-9 somites, RNA in situ); (Segmentation:10-13 somites, RNA in situ); 1 more
- sox3 (SRY-box transcription factor 3): (Gastrula:Bud, RNA in situ) PMID:31520602; (Segmentation:1-4 somites, RNA in situ); 2 more
- rax (retina and anterior neural fold homeobox): (Segmentation:1-4 somites, RNA in situ) PMID:36520654; (Gastrula:Bud, RNA in situ) PMID:30777146; 3 more
- nkx2.2a (NK2 homeobox 2a): (Segmentation:10-13 somites, RNA in situ); (Segmentation:5-9 somites, RNA in situ); 1 more
- spry4 (sprouty homolog 4 (Drosophila)): (Segmentation:1-4 somites, RNA in situ); (Segmentation:10-13 somites, RNA in situ); 1 more
- pax3a (paired box 3a): (Segmentation:5-9 somites, RNA in situ); (Segmentation:10-13 somites, RNA in situ); 1 more
- nherf1a (NHERF family PDZ scaffold protein 1a): (Segmentation:10-13 somites, RNA in situ); (Segmentation:5-9 somites, RNA in situ); 1 more
- shisa2a (shisa family member 2a): (Segmentation:5-9 somites, RNA in situ); (Segmentation:10-13 somites, RNA in situ); 1 more
- gars1 (glycyl-tRNA synthetase 1): (Segmentation:1-4 somites, RNA in situ); (Segmentation:5-9 somites, RNA in situ); 1 more
- cdx1b (caudal type homeobox 1 b): (Gastrula:Bud, RNA in situ) PMID:33197427; (Segmentation:1-4 somites, RNA in situ) PMID:33197427
- sfrp5 (secreted frizzled-related protein 5): (Segmentation:1-4 somites, RNA in situ) PMID:16504595; (Segmentation:1-4 somites, RNA in situ) PMID:19258008
- pax6b (paired box 6b): (Gastrula:Bud, RNA in situ) PMID:19757379
- ptch2 (patched 2): (Gastrula:Bud, RNA in situ) PMID:18358464
- sb:cb11 (sb:cb11): (Segmentation:5-9 somites, RNA in situ); (Segmentation:1-4 somites, RNA in situ); 1 more
- her4.5 (hairy-related 4, tandem duplicate 5): (Segmentation:10-13 somites, RNA in situ); (Segmentation:1-4 somites, RNA in situ); 1 more
- otx1 (orthodenticle homeobox 1): (Segmentation:5-9 somites, RNA in situ); (Segmentation:10-13 somites, RNA in situ); 3 more
- auts2a (activator of transcription and developmental regulator AUTS2 a): (Segmentation:1-4 somites, RNA in situ) PMID:28626003
- fzd8b (frizzled class receptor 8b): (Segmentation:5-9 somites, RNA in situ); (Segmentation:1-4 somites, RNA in situ); 1 more
- otx2b (orthodenticle homeobox 2b): (Segmentation:1-4 somites, RNA in situ) PMID:19341460; (Segmentation:1-4 somites, RNA in situ) PMID:28756106; 5 more
- kirrel1a (kirre like nephrin family adhesion molecule 1a): (Segmentation:5-9 somites, RNA in situ); (Segmentation:1-4 somites, RNA in situ); 1 more
- sox1a (SRY-box transcription factor 1a): (Segmentation:10-13 somites, RNA in situ); (Segmentation:1-4 somites, RNA in situ) PMID:16408288; 2 more
- zbtb16a (zinc finger and BTB domain containing 16a): (Segmentation:1-4 somites, RNA in situ) PMID:20080956
- zbtb16b (zinc finger and BTB domain containing 16b): (Segmentation:1-4 somites, RNA in situ) PMID:20080956
- sp8a (sp8 transcription factor a): (Segmentation:5-9 somites, RNA in situ); (Segmentation:1-4 somites, RNA in situ); 1 more
- jag2b (jagged canonical Notch ligand 2b): (Segmentation:1-4 somites, RNA in situ); (Segmentation:10-13 somites, RNA in situ); 1 more
- epha4a (eph receptor A4a): (Segmentation:1-4 somites, RNA in situ); (Segmentation:5-9 somites, RNA in situ); 1 more
- stox1 (storkhead box 1): (Segmentation:10-13 somites, RNA in situ); (Segmentation:1-4 somites, RNA in situ); 1 more
- emx3 (empty spiracles homeobox 3): (Gastrula:Bud, RNA in situ) PMID:19341460; (Segmentation:1-4 somites, RNA in situ) PMID:20005219
- hes1 (hes family bHLH transcription factor 1): (Segmentation:10-13 somites, RNA in situ); (Gastrula:Bud, RNA in situ) PMID:40452564; 4 more
- auts2b (activator of transcription and developmental regulator AUTS2 b): (Segmentation:1-4 somites, RNA in situ) PMID:28626003
- sema3fb (sema domain, immunoglobulin domain (Ig), short basic domain, secreted, (semaphorin) 3Fb): (Segmentation:10-13 somites, RNA in situ); (Segmentation:1-4 somites, RNA in situ); 1 more
- pald1a (phosphatase domain containing paladin 1a): (Segmentation:5-9 somites, RNA in situ); (Segmentation:10-13 somites, RNA in situ); 1 more
- fgfr1a (fibroblast growth factor receptor 1a): (Segmentation:10-13 somites, RNA in situ); (Segmentation:1-4 somites, RNA in situ); 1 more
- sox1b (SRY-box transcription factor 1b): (Segmentation:1-4 somites, RNA in situ) PMID:16408288
- lrrtm1 (leucine rich repeat transmembrane neuronal 1): (Segmentation:5-9 somites, RNA in situ); (Segmentation:10-13 somites, RNA in situ); 1 more
- zic2a (zic family member 2 (odd-paired homolog, Drosophila), a): (Segmentation:1-4 somites, RNA in situ) PMID:18248235

Structure: forebrain neural keel
Anterior portion of anterior neural keel that gives rise to the forebrain neural rod.
Identifier: ZFA:0007026
Parent terms: is a anatomical entity; is a portion of tissue; part of anterior neural keel
